Organism: Homo sapiens
Source: Enrichr library Jensen COMPARTMENTS
Set type: proteins located in a subcellular compartment
Resource: http://compartments.jensenlab.org/

Genes (131):
AKAP8, AKAP8L, AR, ATM, ATP1B1, ATR, CALM1, CALM2, CALM3, CBX1, CBX5, CCNA2, CCNB1, CCND1, CCND3, CCNE1, CCNE2, CDC25A, CDC45, CDC6, CDC7, CDK1, CDK2, CDK3, CDK4,
CDKN1A, CDKN1B, CDT1, CHEK1, CHEK2, CHKA, CINP, CLSPN, CTSF, DBF4, DDB1, DHFR, DMWD, DTD1, DTL, EGF, ERRFI1, FBXO5, FBXW7, FOS, FZR1, GCAT, GCG, GINS4, GLI3,
GMNC, GMNN, GRWD1, H1-0, HLA-G, HMGA1, HNRNPU, HOXA13, HOXC13, HOXD11, HPD, HSA-MIR-34C-5P, HUWE1, IGF1, IL2, INS, KAT2A, KAT7, LAMC3, LGALS4, LIG1, LMNB2, LRWD1, MAU2, MAX,
MCM10, MCM2, MCM3, MCM3AP, MCM4, MCM5, MCM6, MCM7, MCM8, MCM9, MCMBP, MDN1, MREG, MSH2, MYC, NEIL1, NEIL2, NIPBL, NOC3L, OCM2, ODC1, ORC1, ORC3, ORC4, ORC5,
ORC6, PHC1, PLK1, PML, PPAT, PPP2R3A, PPP2R3B, PRPF38A, PSMB6, PTPA, PTPN21, PTPRK, PWP2, REPIN1, RNF20, RPA1, SIX5, SKP2, SMC3, SUPT16H, TAF5, TEX10, TOPBP1, TP53, TSKU,
WAC, WDHD1, WDR18, WDR83, XRCC5, XRCC6

Gene set: pre-replicative complex
